# protein-containing complex organization

Organism: Homo sapiens
Source: Harmonizome dataset GO Biological Process Annotations 2025
Set type: biological process
Association: gene-biological process associations from curated gene annotations
Measurement: association by literature curation

Genes (124):
PARD3 ZW10 WIPF1 GEMIN5 NHERF2 PARD6B CD74 RBPMS TFAP4 LPXN MATN1 KNTC1 NCKAP1L DHX9 SNX9 AP2M1 CAPN3 TRAF1 WASL USH1C DNAJB14 FANCC CREBBP NHERF1 TARP
NUP205 JCHAIN KMT2A TIAM1 VIL1 HES5 SEH1L SOX9 DET1 WASF3 VAMP2 NIFK TCAP HSF1 BECN1 IL2RB ANKS4B NCAPG PPIH SLC25A46 TUBGCP2 PML NAPG LLGL1 FASN
ADD2 FGA PPP2R1A CD3E PICALM TPR IL1RAP CD40 WDR19 YAP1 IRGM HACD1 FGG RIMS1 MITF TANK AXIN1 TEAD1 NUP54 DMD CAPZA1 NDC1 TP53 SHANK1 CNKSR3
TEAD2 NUP98 MDM4 PALS2 WASF1 LIN7A CSNK2B CD247 NUP133 WAS PDE4DIP SLC7A9 CARD10 NDUFAF1 ELOB KPNA3 OTX2 DARS1 TUBGCP4 SLC2A1 PTK2B PROC OCLN NEMF CLDN14
NUP35 APBA1 RANBP9 SMAD7 PPID IKBKG PPARGC1A HFE LOC102724023 TAPBP MDM2 DNAJB12 CD2AP CHCHD10 FANCA DMTN KIFAP3 FGB REPS2 VAMP3 LAMC1 TSPAN4 CAPZA2 PEX14

Link: http://amigo.geneontology.org/amigo/term/GO:0043933
